Organism: Canis lupus familiaris
Source: Gene Ontology annotations
Aspect: biological process
Evidence codes: IEA electronic annotation

Genes annotated directly: involved in, IEA (6):
- CAV1 (caveolin 1)
- EPHB2 (EPH receptor B2)
- F2R
- F2RL1 (F2R like trypsin receptor 1)
- FOXA2 (forkhead box A2)
- SERPINC1 (serpin family C member 1)

Further genes annotated to more specific terms (38):
PLG, ADAMTS18, LOC119878767, FGA, HPSE, VTN, PLAU, PDGFRA, PDGFB, PROC, SH2B3, CD9, NFE2L2, THBD, SERPINE1, EMILIN2, FGL1, APOE, APOH, CD36, ADTRP, SERPINF2, PRDX2, FGL2, PRKCD,
CPB2, FGG, KNG1, F2, TMX1, ANGPTL6, HRG, ENPP4, ALOX12, F12, ST3GAL4, FGB, THBS1

GO term: regulation of blood coagulation
Any process that modulates the frequency, rate or extent of blood coagulation.
Identifier: GO:0030193
Parent terms: is a regulation of response to external stimulus; is a regulation of coagulation; is a regulation of wound healing; is a regulation of hemostasis
Regulates: regulates blood coagulation
Child terms with annotated genes: positive regulation of blood coagulation (15); negative regulation of blood coagulation (28); regulation of fibrinolysis (6)
